Organism: Homo sapiens
Source: Enrichr library Rare Diseases AutoRIF Gene Lists
Set type: genes associated with a disease
Resource: https://amp.pharm.mssm.edu/geneshot/

Genes (47):
- HES1 (hes family bHLH transcription factor 1)
- BAX (BCL2 associated X, apoptosis regulator)
- SARAF (store-operated calcium entry associated regulatory factor)
- REN (renin)
- NOTCH1 (notch receptor 1)
- SKP1 (S-phase kinase associated protein 1)
- CTCF (CCCTC-binding factor)
- FGFRL1 (fibroblast growth factor receptor like 1)
- WAPL (WAPL cohesin release factor)
- APC (APC regulator of Wnt signaling pathway)
- SGO1 (shugoshin 1)
- RBPJ (recombination signal binding protein for immunoglobulin kappa J region)
- POLE (DNA polymerase epsilon, catalytic subunit)
- NIPBL (NIPBL cohesin loading factor)
- TP53 (tumor protein p53)
- PDS5A (PDS5 cohesin associated factor A)
- PAFAH1B1 (platelet activating factor acetylhydrolase 1b regulatory subunit 1)
- GJA1 (gap junction protein alpha 1)
- CUL1 (cullin 1)
- TIPIN (TIMELESS interacting protein)
- TARS1 (threonyl-tRNA synthetase 1)
- SMC3 (structural maintenance of chromosomes 3)
- C6 (complement C6)
- TWIST1 (twist family bHLH transcription factor 1)
- RPS6 (ribosomal protein S6)
- STAG2 (STAG2 cohesin complex component)
- HDAC8 (histone deacetylase 8)
- ATR (ATR checkpoint kinase)
- INHA (inhibin subunit alpha)
- HPRT1 (hypoxanthine phosphoribosyltransferase 1)
- TACC3 (transforming acidic coiled-coil containing protein 3)
- ESCO1 (establishment of sister chromatid cohesion N-acetyltransferase 1)
- ZWINT (ZW10 interacting kinetochore protein)
- FAS (Fas cell surface death receptor)
- SMC1A (structural maintenance of chromosomes 1A)
- DDB1 (damage specific DNA binding protein 1)
- PCNA (proliferating cell nuclear antigen)
- INCENP (inner centromere protein)
- RUNX1 (RUNX family transcription factor 1)
- ESCO2 (establishment of sister chromatid cohesion N-acetyltransferase 2)
- RAD21 (RAD21 cohesin complex component)
- DDX11 (DEAD/H-box helicase 11)
- ZNF143 (zinc finger protein 143)
- MTOR (mechanistic target of rapamycin kinase)
- MCM4 (minichromosome maintenance complex component 4)
- CHTF18 (chromosome transmission fidelity factor 18)
- ZW10 (zw10 kinetochore protein)

Gene set: Roberts syndrome
